Organism: Homo sapiens
Source: Probes & Drugs

Targets (9):
- ACHE (acetylcholinesterase (Yt blood group)): biochemical pActivity 5.19
- BLM (BLM RecQ like helicase): biochemical pActivity 4.25
- CYP1A2 (cytochrome P450 family 1 subfamily A member 2): biochemical pActivity 4.9
- ESR1 (estrogen receptor 1): biochemical pActivity 4.54
- LMNA (lamin A/C): biochemical pActivity 7.3
- MAPT (microtubule associated protein tau): biochemical pActivity 4.65
- NFKB1 (nuclear factor kappa B subunit 1): biochemical pActivity 5.6
- PDE4A (phosphodiesterase 4A): biochemical pActivity 5.05
- PMP22 (peripheral myelin protein 22): biochemical pActivity 4.07

Compound: PROPENTOFYLLINE
